microRNA set: positive regulation of viral entry into host cell
Species: Homo sapiens
Database: miEAA, miRPathDB GO Biological process mature

microRNAs (1):
hsa-miR-22-3p
